# proton motive force-driven mitochondrial ATP synthesis

Organism: Rattus norvegicus
Source: Gene Ontology annotations
Aspect: biological process
Evidence codes: IBA biological aspect of ancestor; IEA electronic annotation; ISO sequence orthology; NAS non-traceable author statement

The chemical reactions and pathways resulting in the formation of ATP driven by transport of protons across a mitochondrial membrane to generate an electrochemical gradient (proton-motive force).

Genes annotated directly (9):
- Sdha (succinate dehydrogenase complex flavoprotein subunit A): involved in, NAS PMID:30030361
- Atp5me (ATP synthase membrane subunit e): involved in, IBA; IEA; ISO
- mt-Atp6 (ATP synthase 6, mitochondrial): involved in, IEA; ISO
- Stoml2 (stomatin like 2): involved in, IEA; ISO
- Atp5f1a (ATP synthase F1 subunit alpha): involved in, IEA; ISO
- Sdhb (succinate dehydrogenase complex iron sulfur subunit B): involved in, NAS PMID:30030361
- Sdhc (succinate dehydrogenase complex subunit C): involved in, NAS PMID:30030361
- Atp5po (ATP synthase peripheral stalk subunit OSCP): involved in, IBA; IEA; ISO
- Sdhd (succinate dehydrogenase complex subunit D): involved in, NAS PMID:30030361

Genes annotated directly: involved in, IBA; ISO (5):
Atp5f1b, Atp5f1e, Atp5mf, Atp5mg, mt-Atp8

Genes annotated directly: involved in, ISO (6):
Atp5f1c, Atp5f1d, Atp5pb, Atp5pd, Atp5pf, Mims2

Complexes and other annotated entities (1):
- Mitochondrial respiratory chain complex II: involved in, NAS PMID:30030361

Identifier: GO:0042776
Parent terms: is a proton motive force-driven ATP synthesis; part of oxidative phosphorylation
